Organism: Bos taurus
Source: Gene Ontology annotations
Aspect: molecular function
Evidence codes: IEA electronic annotation

Genes annotated directly (3):
- TRADD: enables, IEA
- RIPK1 (receptor interacting serine/threonine kinase 1): enables, IEA
- A0AAA9TD72: enables, IEA

Further genes annotated to more specific terms (1):
BAX

GO term: death domain binding
Binding to a death domain of a protein. The death domain (DD) is a homotypic protein interaction module composed of a bundle of six alpha-helices. DD bind each other forming oligomers. Some DD-containing proteins are involved in the regulation of apoptosis and inflammation through their activation of caspases and NF-kappaB.
Identifier: GO:0070513
Parent terms: is a protein domain specific binding
Child terms with annotated genes: BH3 domain binding (1)
